# Gabexate mesylate

Organism: Homo sapiens
Source: DSigDB
Evidence: PubChem bioassay activity

Targets (4):
- CYP1A2 (cytochrome P450 family 1 subfamily A member 2)
- CYP2D6 (cytochrome P450 family 2 subfamily D member 6 (gene/pseudogene)): Potency 0.3162 uM
- ESR1 (estrogen receptor 1): Potency 14.2999 uM
- HDAC3 (histone deacetylase 3)
